Organism: Homo sapiens
Source: Alliance of Genome Resources disease annotations
Evidence codes: IAGP association of genotype and phenotype; IEA electronic annotation

Associated genes (1):
- GAA (alpha glucosidase): implicated, IAGP | implicated via orthology, IEA based on Gaa (Mmu), gaa (Dre)

Disease: glycogen storage disease II
A glycogen storage disease characterized by cardiomyopathy and muscular hypotonia are the cardinal features.
Identifier: DOID:2752
Synonyms: acid alpha-glucosidase deficiency; acid maltase deficiencies; acid maltase deficiency; acid maltase deficiency disease; Adult Glycogen Storage Disease Type II; alpha-1,4-glucosidase deficiencies
Parent terms: is a autosomal recessive disease; is a glycogen storage disease; is a Lysosomal Storage Diseases, Nervous System
